Gene set: BONE MARROW (BULK TISSUE)
Species: Homo sapiens
Database: Enrichr library ARCHS4 Tissues
Set type: genes most highly and specifically expressed in a cell line or tissue across uniformly processed public RNA-seq samples
Resource: http://amp.pharm.mssm.edu/archs4

Genes (2316):
A1BG, ABHD14B, ABHD17AP3, ABHD17AP4, ABHD17AP6, ABO, ABRACL, ACAP1, ACOT11, ACP6, ACSL5, ACSM2B, ACSM3, ACSS1, ACTB, ACTBP12, ACTBP14, ACTBP2, ACTG1P11, ACTG1P2, ACY3, ADA, ADAM1A, ADAM28, ADAM32,
ADAMTSL3, ADGRF1, ADGRG6, ADH7, AFMID, AGGF1P1, AGGF1P10, AHSP, AIF1, AK2, AKR1A1, AKR1B1P2, AKR1B1P7, AKR1C3, AKR1C6P, ALDH1A1, ALDOAP1, ALG1L15P, ALPP, AMD1, AMD1P4, AMY1A, AMY1B, ANAPC15, ANAPC16,
ANAPC5, ANGPT1, ANKLE1, ANKRD1, ANKRD10, ANKRD28, ANKRD36, ANKRD36B, ANKRD36C, ANKS1B, ANP32A, ANP32B, ANP32BP1, ANP32BP3, ANXA1, AOX2P, AOX3P, AP1G2, AP1M1, APBB1IP, APEX1, APOBEC3C, APOC1P1, APOOL, APRT,
AREG, ARGFX, ARGLU1, ARHGAP15, ARHGAP25, ARHGAP4, ARHGAP9, ARHGDIB, ARHGEF6, ARL16, ARL17B, ARL2, ARL6IP4, ARL6IP5, ARPC1B, ARPC2, ARPC3, ARPC3P2, ARRDC3, ASB15, ASB3, ASB9, ASS1P1, ASTN2, ATF7IP2,
ATG10, ATP2A3, ATP5F1A, ATP5F1AP3, ATP5F1AP7, ATP5F1B, ATP5F1BP1, ATP5F1C, ATP5F1CP1, ATP5F1D, ATP5F1EP2, ATP5IF1, ATP5MC1, ATP5MC2, ATP5MC2P1, ATP5MC2P4, ATP5MG, ATP5MGP2, ATP5MGP3, ATP5PBP6, ATP5PBP7, ATP5PDP1, ATP5PDP2, ATP5PO, ATP6V0A2,
ATP8B4, ATRAID, ATXN3, AUP1, AVP, AVPR1B, AZU1, B2M, BAALC, BANF1P3, BCAS4, BCAT1, BCKDHA, BCL11A, BDH2P1, BEX2, BEX4, BIN2, BIN2P1, BIN2P2, BMS1P17, BNIP2, BNIP3P37, BNIP3P41, BOLA2,
BOLA2P3, BRIX1P1, BROX, BSPRY, BST1, BST2, BTBD7P1, BTF3, BTF3P10, BTF3P13, BTF3P2, BTF3P4, BTF3P5, BTF3P8, BTF3P9, BTK, BTN3A2, BZW2, C1QBP, C1QTNF4, C2orf92, CA1, CA5A, CACNA1A, CACNB2,
CACYBPP2, CALM2P4, CALN1, CAPG, CAPN11, CAPZA1, CARD16, CARD19, CARD8, CASP2, CASP4, CAT, CATIP, CAVIN2, CBFA2T3, CBX3, CBX3P1, CCDC122, CCDC125, CCDC144A, CCDC144BP, CCDC169, CCDC171, CCDC175, CCDC197,
CCDC30, CCDC42, CCDC85B, CCDC90B, CCND2, CCNDBP1, CCNHP1, CCNI2, CCT2, CCT4, CCT7, CD164, CD244, CD300A, CD300LF, CD34, CD37, CD38, CD44, CD47, CD52, CD53, CD69, CD74, CD79B,
CD82, CD84, CDC27P2, CDC42SE2, CDCA7, CDCA7L, CDH9, CDK4, CDK5RAP3, CDK6, CEACAM21, CEACAM4, CEACAM5, CELA2A, CELF2, CENPU, CEP41, CEP43, CERKL, CERS5, CFAP251, CFAP69, CFAP74, CFL1, CFL1P2,
CFL1P4, CGB2, CHCHD2, CHCHD2P6, CHCHD3P3, CHEK2P2, CHRNB3, CHST12, CHST13, CICP24, CIITA, CIR1P1, CIRBP, CKLF, CKS1BP3, CKS1BP7, CKS2, CLDN10, CLEC11A, CLEC2B, CLEC9A, CLIC1, CLIC1P1, CLIC2, CLINT1,
CLK2P1, CLK3P2, CLN3, CLNK, CLNS1A, CLNS1AP1, CMAHP, CMSS1, CMTM7, CNBP, CNOT7, CNOT7P1, CNPY2, CNPY3, CNST, CNTRL, COL24A1, COL5A3, COMMD3, COMMD3-BMI1, COMMD6, COMMD7, COMT, COPE, CORO1A,
COX4I1P2, COX6A1P3, COX6B1P4, COX7B, COXFA4, CPA3, CPEB1, CPNE1, CPSF6, CPT1A, CPXM1, CRB1, CRBN, CREG1, CRHBP, CRLF3, CRX, CRYGD, CRYGEP, CRYGFP, CSF3R, CSTL1, CTAGE13P, CTBP2P4, CTBP2P6,
CTSG, CTSW, CUTA, CXCL14, CXCR4, CYB5R4, CYB5R5, CYBA, CYCSP51, CYP3A43, CYP3A5, CYSLTR1, CYTL1, DAPK1, DAPP1, DARS1, DAZAP2, DAZAP2P1, DCD, DCTPP1, DDAH2, DDX10P2, DDX11L16, DDX11L5, DDX11L8,
DDX11L9, DDX18P6, DDX5, DEF6, DEFA8P, DENR, DEPTOR, DHRS4, DHRS4L2, DIS3L, DKC1, DLX6, DNAJB5P1, DNAJB6, DNPH1, DNTT, DOCK2, DOCK8, DOK3, DPF2, DPP6, DPPA4, DPPA5P4, DPY19L2, DRAP1,
DUSP1, DUSP23, DUT, DUX4L34, DYDC1, DYNLT5, DYTN, E2F3P2, EAF2, EBPL, ECEL1P1, ECH1, EEF1A1, EEF1A1P1, EEF1A1P10, EEF1A1P11, EEF1A1P12, EEF1A1P13, EEF1A1P14, EEF1A1P15, EEF1A1P16, EEF1A1P17, EEF1A1P19, EEF1A1P2, EEF1A1P22,
EEF1A1P24, EEF1A1P25, EEF1A1P27, EEF1A1P28, EEF1A1P29, EEF1A1P3, EEF1A1P30, EEF1A1P31, EEF1A1P38, EEF1A1P4, EEF1A1P42, EEF1A1P5, EEF1A1P6, EEF1A1P7, EEF1A1P8, EEF1A1P9, EEF1B2, EEF1B2P1, EEF1B2P2, EEF1B2P3, EEF1B2P4, EEF1B2P5, EEF1B2P6, EEF1D, EEF1G,
EEF1GP1, EEF1GP2, EEF1GP3, EEF1GP4, EEF1GP5, EEF1GP7, EEF1GP8, EFCC1, EFHC2, EGFEM1P, EGFL7, EI24P2, EID1, EIF1, EIF1AY, EIF1P4, EIF2S3, EIF3C, EIF3D, EIF3E, EIF3F, EIF3FP1, EIF3FP3, EIF3H, EIF3IP1,
EIF3KP2, EIF3L, EIF3LP1, EIF3LP2, EIF3LP3, EIF3M, EIF4A1, EIF4A1P1, EIF4A1P10, EIF4A1P11, EIF4A1P2, EIF4A1P4, EIF4A1P5, EIF4A1P6, EIF4A1P7, EIF4A1P8, EIF4A1P9, EIF4A2P4, EIF4B, EIF4EBP1, EIF4EBP2P2, EIF4EBP3, EIF4EP3, EIF4H, EIF4HP1,
EIF5A, EIF5AL1, EIF5AP4, ELANE, ELF1, ELF5, ELMO1, ELOBP1, ELOCP28, ELOCP33, EMB, EMC4, EMID1, ENO1, ENO1P1, ENOSF1, ENPP7P3, ENSAP2, EPGN, EREG, ERG, ESD, ESRRB, ETF1P3, ETS2,
ETV6, EVI2B, EWSR1, EXOC3L2, EXOSC5, EXOSC8, EYA1, F2RL3, FABP5P1, FABP5P7, FAM117A, FAM124B, FAM133DP, FAM153CP, FAM178B, FAM216A, FAM228B, FAM238B, FAM30B, FAM30C, FAM74A4, FANCD2P2, FAU, FAUP1, FBL,
FBXO15, FCER1A, FDPSP5, FERMT3, FES, FGF16, FGF23, FGF8, FHIT, FKBP1A, FKBP5, FLG2, FLI1, FLT3, FNBP1, FOS, FOSB, FOXP1, FRG1DP, FRG1EP, FRG1HP, FRG1JP, FRK, FRMD8P1, FSIP2,
FTH1, FTH1P10, FTH1P21, FTH1P23, FTH1P5, FTH1P8, FTL, FTLP3, FTLP5, FTLP6, FUNDC2P2, FXN, FXYD5, GAB3, GALNTL5, GAPDHP44, GAPDHP65, GAPT, GATA1, GATA2, GBP1P1, GBP4, GCSAML, GFI1B, GJD2,
GJD4, GLIPR1, GLUL, GLULP3, GLULP4, GLYATL1P1, GMFB, GMFG, GMPSP1, GNA15, GNAI2P1, GNAQP1, GNRHR2P1, GOLGA2P6, GOLGA6L1, GOLGA8B, GOLGA8EP, GOLGA8F, GOLGA8O, GP1BB, GPSM3, GPX1, GPX1P1, GPX6, GSDMD,
GSTA9P, GSTK1, GSTO1, GSTO3P, GSTP1, GTF2IRD2P1, GTF3A, GTF3C5, GUCY1A1, GUSBP2, GUSBP8, GYG1P1, GYPB, GYPC, H1-0, H1-3, H1-4, H1-5, H2AC12, H2AC14, H2AC17, H2AC19, H2AC20, H2AZ2, H2AZP3,
H2AZP4, H2BC16P, H2BC19P, H2BC3, H2BP6, H3-3A, H3-3B, H3-5, H3P12, H3P16, H3P44, H3P6, H4C12, H4C15, H4C3, H4C5, HACD1, HBBP1, HBD, HBQ1, HCG4P5, HCLS1, HCST, HEMGN, HENMT1,
HERC3, HEXD, HHEX, HINT1, HINT1P1, HLA-A, HLA-B, HLA-C, HLA-DMA, HLA-DMB, HLA-DPA1, HLA-DPB1, HLA-DQA1, HLA-DQB1, HLA-DRA, HLA-DRB1, HLA-DRB2, HLA-DRB3, HLA-DRB4, HLA-DRB5, HLA-DRB6, HLA-DRB7, HLA-DRB8, HLA-E, HLA-W,
HMG20B, HMGA1, HMGB1, HMGB1P1, HMGB1P11, HMGB1P13, HMGB1P16, HMGB1P20, HMGB1P26, HMGB1P28, HMGB1P29, HMGB1P37, HMGB1P4, HMGB1P45, HMGB1P48, HMGB1P5, HMGB1P8, HMGB1P9, HMGB2, HMGN1, HMGN1P14, HMGN1P30, HMGN1P35, HMGN1P38, HMGN2,
HMGN2P11, HMGN2P13, HMGN2P17, HMGN2P18, HMGN2P20, HMGN2P24, HMGN2P25, HMGN2P27, HMGN2P30, HMGN2P32, HMGN2P34, HMGN2P36, HMGN2P4, HMGN2P40, HMGN2P41, HMGN2P47, HMGN2P7, HMGN2P8, HMGN3, HMHB1, HNRNPA1, HNRNPA1L3, HNRNPA1P12, HNRNPA1P13, HNRNPA1P18,
HNRNPA1P19, HNRNPA1P2, HNRNPA1P20, HNRNPA1P22, HNRNPA1P23, HNRNPA1P32, HNRNPA1P33, HNRNPA1P34, HNRNPA1P35, HNRNPA1P36, HNRNPA1P38, HNRNPA1P39, HNRNPA1P4, HNRNPA1P41, HNRNPA1P42, HNRNPA1P43, HNRNPA1P44, HNRNPA1P46, HNRNPA1P47, HNRNPA1P50, HNRNPA1P51, HNRNPA1P52, HNRNPA1P54, HNRNPA1P55, HNRNPA1P56,
HNRNPA1P57, HNRNPA1P58, HNRNPA1P6, HNRNPA1P60, HNRNPA1P61, HNRNPA1P63, HNRNPA1P64, HNRNPA1P65, HNRNPA1P69, HNRNPA1P73, HNRNPA1P74, HNRNPA1P8, HNRNPA1P9, HNRNPA3P7, HNRNPA3P8, HNRNPC, HNRNPCL1, HNRNPCL4, HNRNPCP10, HNRNPCP4, HNRNPCP6, HNRNPCP8, HNRNPCP9, HNRNPDLP2, HNRNPH1,
HNRNPK, HNRNPKP1, HNRNPKP2, HNRNPKP3, HNRNPKP4, HNRNPL, HNRNPM, HOPX, HOXA10, HOXA3, HOXA5, HOXA6, HOXA7, HOXA9, HPGDS, HS3ST1, HSD17B11, HSH2D, HSP90AB1, HSP90AB2P, HSP90AB3P, HSP90AB6P, HSPB1, HSPD1P16, HSPD1P6,
HTATSF1P1, HTR1F, ICA1, ICAM2, ICAM3, ICAM4, ICE2P1, ICE2P2, IDH2, IDH3B, IFI16, IFI6, IFITM2, IFITM3, IFITM8P, IFITM9P, IFNL3, IGFL4, IGHD, IGHJ1, IGHJ1P, IGHJ2, IGHJ2P, IGHJ3, IGHM,
IGHV3-65, IGLL1, IKZF1, IL12RB2, IL16, IL18, IL1B, IL2RG, ILF2, ILF2P2, IMPA2, IMPDH2, INGX, INKA1, INO80C, INPP5D, INTU, IQCB2P, IQGAP2, IRAG2, IRAK3, IRF1, IRF5, ITGA2B, ITGA4,
ITGA9, ITM2A, IZUMO2, JAK3, JAML, JCHAIN, KAT7, KCNAB2, KCNJ3, KCNK17, KCNN4, KIAA1328, KIAA2012, KIT, KLF1, KLF10, KLF2P1, KLF6, KLHL6, KLLN, KLRF2, KRT18P41, KRTAP10-7, KRTAP4-16, KRTAP5-4,
KRTCAP2, KYNU, LAIR1, LAMTOR1, LAPTM4A, LAPTM4B, LAPTM4BP1, LAPTM5, LARP1BP1, LAT2, LCMT2, LCN15, LCP1, LCP2, LDHA, LDHAP3, LDHAP4, LDHAP7, LDHB, LDHBP1, LGALS9, LGALS9DP, LHFPL5, LIMD2, LIMS1,
LIMS3, LIN52, LKAAEAR1, LMO2, LOC102724594, LPAR4, LPCAT2, LPIN1, LRMDA, LRRC37A13P, LRRC57, LRRC69, LRRC70, LRRC75A, LRRFIP1, LRTM1, LSM3P3, LSM7, LSP1, LST1, LTC4S, LUC7L3, LUZP6, LY6E, LYL1,
LYN, LYPD4, LYPLA2P1, LYRM7, MAB21L3, MACROH2A1, MALRD1, MAP4K1, MAPKAPK3, MARCKSL1P2, MAT2A, MATK, MBNL1, MBOAT7, MCM2, MCM3, MCM5, MCM7, MCMDC2, MCRIP2P1, MCTP1, MCTP2, MDH2, MDM4, MECOM,
MED12L, MEF2C, MEI4, MEIS1, MEST, MESTP3, METTL21A, METTL3, MFNG, MFSD1, MFSD2B, MIA-RAB4B, MICOS10P2, MICOS10P3, MIF, MIPOL1, MIS18BP1, MIX23, MIX23P5, MIXL1, MLC1, MLLT10P2, MLLT3, MMRN1, MMS22L,
MORF4L2P1, MPG, MPHOSPH9, MPL, MPLKIP, MPO, MPST, MPV17, MRPL16, MRPL2P1, MRPL57, MRPS10P1, MRPS17P1, MRPS18C, MRPS31P2, MRRFP1, MS4A3, MSH5, MSI2, MSN, MSR1, MSRB3, MT-ATP6, MT-ATP8, MT-CO1,
MT-CO2, MT-CYB, MT-ND1, MT-ND2, MT-ND4, MT-ND4L, MT-ND5, MTA2, MTATP6P1, MTATP6P2, MTATP8P1, MTCO1P12, MTCO1P15, MTCO1P2, MTCO1P22, MTCO1P24, MTCO1P42, MTCO1P53, MTCO1P6, MTCO2P2, MTCO2P22, MTCO3P12, MTCYBP16, MTCYBP18, MTCYBP19,
MTCYBP22, MTCYBP7, MTF2, MTHFD2P1, MTND1P15, MTND1P2, MTND1P23, MTND1P8, MTND1P9, MTND2P16, MTND2P24, MTND2P28, MTND2P38, MTND2P9, MTND4LP30, MTND4LP5, MTND4P10, MTND4P13, MTND4P16, MTND4P24, MTND4P30, MTND4P35, MTND4P6, MTND5P10, MTND5P13,
MTND5P9, MTND6P19, MTRNR2L11, MTRNR2L13, MTRNR2L3, MYADML, MYB, MYC, MYCBPAP, MYCT1, MYL6P5, MYLK3, MYO15A, MYO1G, MZB1, MZT2A, N4BP2L1, N4BP2L2, NAA38, NAALADL1, NAALADL2, NABP1, NACA, NACA2, NACA3P,
NACA4P, NACAP2, NACAP5, NACAP7, NACAP8, NAPRT, NCBP2AS2, NCF4, NCKAP1L, NCOA4, NCOA7, NCOR1, NDE1P2, NDUFA3, NDUFAF6, NDUFB4P12, NDUFB8, NDUFB9P1, NDUFB9P2, NDUFC2-KCTD14, NDUFS8, NDUFV1, NEDD4, NEUROD1, NEUROD2,
NFE2, NFKBIA, NFYAP1, NGLY1, NHP2, NHP2P1, NHP2P2, NIFKP3, NIPSNAP3A, NKAIN2, NKX2-3, NME2, NME4, NMI, NOG, NOL8P1, NONO, NOP53, NOP58, NOPCHAP1, NOTCH2NLA, NPIPB11, NPM1, NPM1P11, NPM1P12,
NPM1P18, NPM1P2, NPM1P21, NPM1P22, NPM1P23, NPM1P27, NPM1P33, NPM1P34, NPM1P35, NPM1P36, NPM1P37, NPM1P38, NPM1P39, NPM1P40, NPM1P42, NPM1P46, NPM1P47, NPM1P48, NPM1P5, NPM1P50, NPM1P51, NPM1P6, NPM1P8, NPR3, NPW,
NREP, NRG4, NRIP1, NRROS, NT5C3AP1, NUCB2, NUCLEOLIN, NUDC, NUDCD2, NUDT1, OAZ1, OCIAD2, OLA1P3, OPHN1, OR14L1, OR1AB1P, OR1J1, OR1R1, OR2AK2, OR2L2, OR2L3, OR2L5, OR2L8, OR2T32P, OR2T33,
OR2T8, OR2W3, OR2X1P, OR3A1, OR3D1P, OR4A14P, OR51B4, OR51I1, OR51J1, OR6K1P, OR6M1, OR7A17, OR7D2, OR7E148P, OR7E46P, OR8S1, ORAI2, ORC6, OSTCP5, OSTCP6, OSTF1P1, OXT, P2RX1, P2RY14, P2RY8,
PA2G4P1, PABPC1, PABPC1P3, PABPC1P4, PABPC3, PADI4, PAIP2, PAN3, PAQR7, PARVG, PBOV1, PCBP2P3, PCDH11X, PCDH9, PCDHB1, PCLAF, PCNAP3, PCSK5, PDCD4, PDCD6, PDCD6IPP2, PDCL3P3, PDE6A, PDE6G, PDGFA,
PEBP1, PEBP1P2, PECAM1, PFDN5, PFN1, PFN1P1, PFN1P9, PGK1, PGLYRP2, PGM5P2, PHACTR1, PHACTR4, PHB1P1, PHB1P10, PHB1P11, PHB1P18, PHB1P21, PHB1P3, PHB1P8, PIGM, PIGR, PIGY, PIN4P1, PIP4K2A, PITX1,
PLAC8, PLD4, PLD5, PLEK, PMF1, PMS2P1, PMS2P2, PMS2P5, PMS2P6, PMS2P7, PNISR, PNKDP1, PNLIPRP1, PNN, PNRC1, PNRC2, POLD2, POLD2P1, POLR2J3, POLR3GL, POM121L4P, POM121L7P, POTEJ, PPA2, PPIA,
PPIAL4A, PPIAL4C, PPIAL4D, PPIAL4F, PPIAP11, PPIAP13, PPIAP20, PPIAP21, PPIAP22, PPIAP29, PPIAP31, PPIP5K2, PPM1N, PPP1CA, PPT1, PRAM1, PRDM9, PRDX1, PRDX3, PRDX5, PRDX6, PRELP, PRG2, PRG3, PRKACB,
PRKCB, PRKCQ, PRKG2, PRMT1, PROM1, PRPF38AP2, PRPS2, PRR13, PRR13P4, PRSS2, PRSS21, PRSS29P, PRSS57, PRTN3, PRXL2C, PSIP1, PSMA3P1, PSMA6, PSMA6P1, PSMA6P2, PSMA6P4, PSMB1, PSMB10, PSMB3P2, PSMB8,
PSMB9, PSMC1P1, PSMC1P10, PSMC1P11, PSMC1P12, PSMC1P2, PSMC1P3, PSMC1P4, PSMC1P5, PSMC1P7, PSMC1P8, PSMC1P9, PSMD12P1, PSME1, PSME2, PSME2P2, PSPC1P1, PSPC1P2, PSTPIP2, PTCHD3P3, PTDSS1, PTGER2, PTGES3L, PTGR3, PTGS1,
PTMA, PTMAP2, PTMAP5, PTMAP8, PTPN6, PTPN7, PTPRC, PTPRCAP, PYCARD, QTGAL, QTRT1, RAB37, RAB8A, RABAC1, RAC2, RACK1, RAD1P1, RAD51C, RAD54L2, RAG2, RAP1B, RAP1BP3, RARRES2P1, RARRES2P11, RARRES2P4,
RASEF, RASGRP2, RASSF1, RBBP4, RBBP4P1, RBBP4P3, RBBP4P4, RBBP4P5, RBBP7, RBM22P2, RBM3, RBM39, RBMX, RBMX2P2, RBMXP1, RBMXP2, RBPJP6, RCSD1, RDH16, REC8, REXO1L1P, RFLNB, RGS18, RHAG, RHBG,
RHOH, RHOXF2, RHOXF2B, RILPL2, RIN3, RNASE2, RNASE3, RNASEH2B, RNASET2, RNF122, RNF125, RNF130, RNF152, RNF220, RNF5P1, RNPC3, RNPS1, RNPS1P1, ROBO3, ROMO1, RPA2P3, RPAP2, RPF2P1, RPL10, RPL10A,
RPL10AP1, RPL10AP2, RPL10AP3, RPL10AP5, RPL10AP6, RPL10L, RPL10P1, RPL10P14, RPL10P15, RPL10P3, RPL10P5, RPL11, RPL11P5, RPL12, RPL12P1, RPL12P12, RPL12P16, RPL12P27, RPL12P30, RPL12P32, RPL12P38, RPL12P39, RPL12P42, RPL12P6, RPL12P8,
RPL13, RPL13A, RPL13AP17, RPL13AP2, RPL13AP20, RPL13AP23, RPL13AP25, RPL13AP3, RPL13AP5, RPL13AP6, RPL13AP7, RPL13P, RPL13P12, RPL13P2, RPL13P6, RPL14, RPL15, RPL15P1, RPL15P18, RPL15P2, RPL15P20, RPL15P3, RPL15P4, RPL17, RPL17P2,
RPL17P20, RPL17P33, RPL17P41, RPL17P44, RPL18, RPL18A, RPL18AP15, RPL18AP16, RPL18AP3, RPL18AP8, RPL18P11, RPL18P13, RPL19, RPL19P13, RPL19P18, RPL19P20, RPL19P21, RPL21, RPL21P1, RPL21P10, RPL21P103, RPL21P107, RPL21P109, RPL21P111, RPL21P12,
RPL21P122, RPL21P126, RPL21P127, RPL21P129, RPL21P131, RPL21P134, RPL21P17, RPL21P18, RPL21P28, RPL21P33, RPL21P39, RPL21P4, RPL21P40, RPL21P42, RPL21P47, RPL21P5, RPL21P50, RPL21P6, RPL21P66, RPL21P67, RPL21P7, RPL21P71, RPL21P75, RPL21P8, RPL22,
RPL23A, RPL23AP15, RPL23AP16, RPL23AP18, RPL23AP2, RPL23AP28, RPL23AP31, RPL23AP34, RPL23AP37, RPL23AP38, RPL23AP39, RPL23AP41, RPL23AP43, RPL23AP44, RPL23AP46, RPL23AP51, RPL23AP55, RPL23AP57, RPL23AP58, RPL23AP59, RPL23AP61, RPL23AP65, RPL23AP66, RPL23AP69, RPL23AP71,
RPL23AP73, RPL23AP74, RPL23AP75, RPL23AP78, RPL23AP83, RPL23AP85, RPL23AP89, RPL23AP91, RPL23AP96, RPL23P11, RPL23P4, RPL24, RPL26, RPL26P19, RPL26P31, RPL26P37, RPL27, RPL27A, RPL27AP, RPL27AP5, RPL28, RPL29, RPL29P12, RPL29P19, RPL29P22,
RPL29P23, RPL29P28, RPL29P33, RPL29P7, RPL3, RPL30, RPL30P11, RPL30P4, RPL31, RPL31P1, RPL31P11, RPL31P12, RPL31P28, RPL31P3, RPL31P33, RPL31P35, RPL31P41, RPL31P49, RPL31P50, RPL31P61, RPL31P63, RPL31P7, RPL32, RPL32P26, RPL32P28,
RPL32P31, RPL32P34, RPL32P9, RPL34, RPL34P1, RPL34P18, RPL34P23, RPL34P26, RPL34P27, RPL34P31, RPL34P33, RPL34P34, RPL34P6, RPL35, RPL35A, RPL35AP31, RPL35P1, RPL35P2, RPL35P4, RPL35P5, RPL36, RPL36A, RPL36AL, RPL36AP13, RPL36AP43,
RPL36P16, RPL36P18, RPL36P2, RPL37, RPL37A, RPL37AP8, RPL37P1, RPL37P15, RPL37P2, RPL37P23, RPL37P3, RPL39, RPL39L, RPL3P1, RPL3P10, RPL3P11, RPL3P12, RPL3P13, RPL3P2, RPL3P3, RPL3P4, RPL3P5, RPL3P6, RPL3P7, RPL3P8,
RPL3P9, RPL4, RPL4P2, RPL4P3, RPL4P4, RPL4P5, RPL5, RPL5P1, RPL5P10, RPL5P11, RPL5P12, RPL5P14, RPL5P15, RPL5P17, RPL5P18, RPL5P20, RPL5P22, RPL5P23, RPL5P24, RPL5P25, RPL5P26, RPL5P27, RPL5P28, RPL5P29, RPL5P3,
RPL5P32, RPL5P33, RPL5P34, RPL5P35, RPL5P4, RPL5P5, RPL5P6, RPL5P7, RPL5P8, RPL5P9, RPL6, RPL6P12, RPL6P21, RPL6P25, RPL6P29, RPL6P30, RPL6P8, RPL7, RPL7A, RPL7AP11, RPL7AP26, RPL7AP3, RPL7AP30, RPL7AP31, RPL7AP33,
RPL7AP34, RPL7AP57, RPL7AP66, RPL7AP7, RPL7AP73, RPL7P1, RPL7P10, RPL7P11, RPL7P12, RPL7P13, RPL7P15, RPL7P16, RPL7P18, RPL7P19, RPL7P2, RPL7P20, RPL7P23, RPL7P24, RPL7P25, RPL7P26, RPL7P27, RPL7P29, RPL7P30, RPL7P31, RPL7P32,
RPL7P33, RPL7P35, RPL7P36, RPL7P37, RPL7P38, RPL7P39, RPL7P4, RPL7P43, RPL7P44, RPL7P45, RPL7P47, RPL7P48, RPL7P49, RPL7P5, RPL7P50, RPL7P51, RPL7P52, RPL7P53, RPL7P54, RPL7P56, RPL7P58, RPL7P59, RPL7P6, RPL7P60, RPL7P61,
RPL7P7, RPL7P8, RPL7P9, RPL8, RPL8P2, RPL9, RPL9P18, RPL9P2, RPL9P25, RPL9P3, RPL9P31, RPL9P5, RPL9P8, RPLP0, RPLP0P2, RPLP0P6, RPLP0P7, RPLP1, RPLP2, RPP40, RPS10, RPS10P16, RPS10P20, RPS10P27, RPS11,
RPS11P5, RPS11P7, RPS13, RPS14, RPS14P8, RPS15, RPS15A, RPS15AP17, RPS15AP32, RPS15P5, RPS16, RPS16P9, RPS17, RPS17P1, RPS17P2, RPS18, RPS18P12, RPS18P13, RPS18P6, RPS19, RPS19P1, RPS19P3, RPS2, RPS20, RPS20P10,
RPS21, RPS23, RPS23P2, RPS23P9, RPS24, RPS24P13, RPS24P17, RPS24P18, RPS24P6, RPS24P7, RPS24P8, RPS25, RPS26, RPS26P11, RPS26P15, RPS26P2, RPS26P3, RPS26P31, RPS26P35, RPS26P47, RPS27, RPS27A, RPS27AP1, RPS27AP3, RPS27P14,
RPS27P15, RPS27P20, RPS27P23, RPS27P25, RPS27P29, RPS28P7, RPS29, RPS2P2, RPS2P24, RPS2P28, RPS2P4, RPS2P46, RPS2P48, RPS2P5, RPS2P52, RPS2P55, RPS2P6, RPS2P7, RPS3, RPS3A, RPS3AP12, RPS3AP14, RPS3AP15, RPS3AP22, RPS3AP23,
RPS3AP24, RPS3AP25, RPS3AP26, RPS3AP29, RPS3AP3, RPS3AP30, RPS3AP33, RPS3AP39, RPS3AP4, RPS3AP41, RPS3AP43, RPS3AP44, RPS3AP46, RPS3AP47, RPS3AP49, RPS3AP5, RPS3AP50, RPS3AP53, RPS3AP6, RPS3AP9, RPS3P6, RPS3P7, RPS4X, RPS4XP1, RPS4XP10,
RPS4XP11, RPS4XP13, RPS4XP14, RPS4XP15, RPS4XP17, RPS4XP18, RPS4XP19, RPS4XP2, RPS4XP20, RPS4XP21, RPS4XP22, RPS4XP3, RPS4XP4, RPS4XP6, RPS4XP7, RPS4XP8, RPS4XP9, RPS4Y1, RPS4Y2, RPS5, RPS5P3, RPS6, RPS6KA5, RPS6P12, RPS6P16,
RPS6P20, RPS6P21, RPS6P22, RPS6P25, RPS6P7, RPS7, RPS7P10, RPS7P8, RPS8, RPS8P10, RPS9, RPSA, RPSA2, RPSAP10, RPSAP12, RPSAP15, RPSAP17, RPSAP19, RPSAP25, RPSAP26, RPSAP29, RPSAP3, RPSAP39, RPSAP4, RPSAP45,
RPSAP47, RPSAP48, RPSAP49, RPSAP5, RPSAP53, RPSAP54, RPSAP57, RPSAP63, RPSAP67, RPSAP74, RPSAP8, RREB1, RRP7BP, RSBN1L, RSL1D1, RSL24D1, RSL24D1P1, RSL24D1P8, RSPH10B, RSPH10B2, RSRP1, RSU1, RUNX1, RUVBL2, RXFP1,
S100A4, S100Z, S1PR4, SAP18P2, SASH3, SCAF11, SCAND1, SCCPDH, SCHIP1, SCIN, SCYL3, SDCCAG8, SDHA, SDR39U1, SEC11B, SELL, SENP3-EIF4A1, SENP5, SENP7, SEPTIN12, SEPTIN14P8, SEPTIN6, SEPTIN7P5, SERF2, SERP1,
SERPINB1, SERPINB6, SERPINB9, SERPING1, SET, SEZ6, SFT2D3, SFXN2, SGK3, SH3BGRL, SH3BGRL3, SHC1P2, SHE, SHH, SHKBP1, SHOX, SHROOM2P1, SINHCAFP3, SIX3, SKAP1, SKAP2, SLC17A9, SLC1A6, SLC22A11, SLC22A16,
SLC24A2, SLC25A45, SLC25A48, SLC25A5, SLC25A5P2, SLC25A5P4, SLC25A5P5, SLC25A5P6, SLC25A5P7, SLC25A5P8, SLC25A6, SLC2A4, SLC2A5, SLC30A2, SLC35E3, SLC39A3, SLC40A1, SLC4A1, SLC60A2P1, SLC7A5P2, SLC9A4, SLIRP, SLITRK2, SMARCE1, SMARCE1P2,
SMARCE1P3, SMIM10L1, SMIM24, SMIM3, SMPD4P2, SNCA, SNRPB, SNRPCP2, SNRPCP5, SNRPD1, SNRPD2, SNRPD2P1, SNRPE, SNRPEP2, SNRPEP5, SNRPFP1, SNX20, SOCS2, SORL1, SOX4, SP100, SP110, SPATA17, SPATA4, SPDYE1,
SPDYE11, SPDYE20P, SPDYE21, SPDYE22P, SPDYE3, SPDYE8, SPDYE9, SPG21, SPI1, SPINK2, SPINT2, SPN, SPNS3, SPTLC3, SRGN, SRI, SRP14, SRP72P1, SRP9P1, SRSF1, SRSF11, SRSF2, SRSF3, SRSF5, SRSF6,
SRSF7, SSBP2, SSX1, SSX3, SSX5, SSX6P, ST13P12, ST13P13, ST13P19, ST13P2, ST13P21, ST13P3, ST13P4, ST13P5, ST8SIA6, STAG3L1, STAG3L2, STAG3L3, STAP1, STAT5A, STING1, STK17B, STK26, STK31, STMN1,
STMND1, STOM, STON2, STPG1, SUB1P3, SULT1A1, SULT6B1, SUMF2, SUMO1P3, SUMO2P20, SUMO3, SUZ12P1, SVOPL, SYK, SYNGR1, SYPL1, SYTL1, TAC4, TACC3, TAFA2, TAGAP, TAGLN2, TAL1, TALDO1, TAOK3,
TAPBP, TARBP1, TARDBPP1, TAS2R60, TBC1D10C, TBXAS1, TCERG1, TCF23, TCP1P1, TEC, TECRP1, TECRP2, TERB2, TESMIN, TESPA1, TFDP2, TFEC, TFPI, TFR2, TGFBRAP1, THOC6, TIGD1, TIMM13, TIMM50, TM7SF3,
TMA16P1, TMA16P2, TMBIM4, TMC8, TMED2, TMED3, TMED4, TMEM123, TMEM14B, TMEM156, TMEM160, TMEM205, TMEM210, TMEM212, TMEM220, TMEM230, TMEM52B, TMEM91, TMIGD2, TMSB4X, TMSB4XP4, TNFSF13B, TNFSF4, TNRC6B, TOMM22P5,
TP53, TPI1P3, TPM3, TPM3P4, TPP1, TPP2, TPSAB1, TPT1, TPT1P9, TPTE2P4, TPTEP1, TRA2B, TRAF3IP3, TRAF6P1, TRAPPC1, TRAPPC5, TRAPPC6A, TRBC2, TRBJ2-2, TRBJ2-2P, TRBJ2-4, TRBJ2-5, TRBV12-3, TRBVB, TRGJP1,
TRH, TRIM58, TRIM72, TRIM73, TRMT10B, TRMT112P3, TRMT112P6, TRPC2, TRUB2, TSC22D1, TSC22D3, TSGA13, TSPAN10, TSPAN19, TSPAN32, TSPO, TSTD1, TTC19, TTC24, TTI2, TUBAP1, TUFMP1, TULP1, TXN, TXNIP,
TYMS, U2AF1, UBA7, UBB, UBBP1, UBBP3, UBBP4, UBBP5, UBE2I, UBE2L6, UBE2V1P2, UCP2, ULK4P1, ULK4P2, ULK4P3, UNC13D, UPK3BL1, UQCR11, UQCRFS1P1, UQCRQ, UROD, USP29, USP8, UXT, VAMP2,
VAMP5, VAMP8, VAPA, VDAC2P1, VEZF1P1, VPREB1, VPS35P1, VRK3, VWDE, WASF2, WDPCP, WDR43, WDR49, WDR83OS, WIPF1, WTAP, XAF1, XBP1, XIRP2, XRCC2, XRCC6, XRCC6P2, XRCC6P3, XRCC6P5, YBX3,
YBX3P1, YTHDF2P1, YWHABP1, YWHAQ, YWHAQP5, ZBTB20, ZC3H11D, ZC3HAV1, ZEB2, ZFP36L2, ZFP57, ZIM3, ZNF121, ZNF22, ZNF26, ZNF302, ZNF321P, ZNF333, ZNF33B, ZNF37BP, ZNF429, ZNF43, ZNF471, ZNF493, ZNF519P3,
ZNF521, ZNF556, ZNF557, ZNF662, ZNF665, ZNF679, ZNF688, ZNF713, ZNF725P, ZNF814, ZNF816-ZNF321P, ZNF891, ZNG1C, ZNG1E, ZNHIT1, ZRANB2
